congenital disorder of glycosylation type IIp
Rattus norvegicus, Alliance of Genome Resources disease annotations

A congenital disorder of glycosylation type II that has material basis in an autosomal recessive mutation of the TMEM199 gene on chromosome 17q11.2.

Identifier: DOID:0070268
Synonyms: carbohydrate deficient glycoprotein syndrome type IIp; CDG2P; CDG IIp; CDGIIp; CDG syndrome type IIp; congenital disorder of glycosylation type 2P
Parent terms: is a congenital disorder of glycosylation type II; is a autosomal recessive disease
Evidence codes: IEA electronic annotation

Associated genes (1):
- Vma12 (vacuolar ATPase assembly factor VMA12): implicated via orthology, IEA based on VMA12 (Hsa)
